GO term: positive regulation of ornithine catabolic process
Species: Rattus norvegicus
Database: Gene Ontology annotations
Description: Any process that activates or increases the frequency, rate or extent of ornithine catabolic process.
Identifier: GO:1903268
Synonyms: positive regulation of ornithine breakdown; positive regulation of ornithine catabolism; positive regulation of ornithine degradation; up regulation of ornithine breakdown; up regulation of ornithine catabolic process; up regulation of ornithine catabolism
Parent terms: is a positive regulation of catabolic process; is a positive regulation of amino acid metabolic process; is a positive regulation of small molecule metabolic process; is a regulation of ornithine catabolic process
Regulates: positively regulates L-ornithine catabolic process
Aspect: biological process
Evidence codes: ISO sequence orthology

Genes annotated directly (1):
- Hnf4a (hepatocyte nuclear factor 4, alpha): involved in, ISO
